Organism: Homo sapiens
Source: Enrichr library GO Biological Process 2026
Set type: genes annotated to a Gene Ontology biological process
Resource: http://www.geneontology.org/

Genes (55):
- ADGRA2 (adhesion G protein-coupled receptor A2)
- AKT1 (AKT serine/threonine kinase 1)
- ASCL1 (achaete-scute family bHLH transcription factor 1)
- ASCL2 (achaete-scute family bHLH transcription factor 2)
- BHLHE40 (basic helix-loop-helix family member e40)
- BHLHE41 (basic helix-loop-helix family member e41)
- BMAL1 (basic helix-loop-helix ARNT like 1)
- BRD1 (bromodomain containing 1)
- BRPF1 (bromodomain and PHD finger containing 1)
- BRPF3 (bromodomain and PHD finger containing 3)
- CLOCK (clock circadian regulator)
- CTNNB1 (catenin beta 1)
- CX3CL1 (C-X3-C motif chemokine ligand 1)
- CX3CR1 (C-X3-C motif chemokine receptor 1)
- DLL1 (delta like canonical Notch ligand 1)
- DOCK7 (dedicator of cytokinesis 7)
- FBXO22 (F-box protein 22)
- FXR1 (FMR1 autosomal homolog 1)
- GFI1B (growth factor independent 1B transcriptional repressor)
- GRN (granulin precursor)
- HDAC9 (histone deacetylase 9)
- HELT (helt bHLH transcription factor)
- HES1 (hes family bHLH transcription factor 1)
- HES2 (hes family bHLH transcription factor 2)
- HES3 (hes family bHLH transcription factor 3)
- HES5 (hes family bHLH transcription factor 5)
- HES6 (hes family bHLH transcription factor 6)
- HES7 (hes family bHLH transcription factor 7)
- HEY1 (hes related family bHLH transcription factor with YRPW motif 1)
- HEY2 (hes related family bHLH transcription factor with YRPW motif 2)
- HEYL (hes related family bHLH transcription factor with YRPW motif like)
- HMGB2 (high mobility group box 2)
- HOXA11 (homeobox A11)
- IL1B (interleukin 1 beta)
- ING5 (inhibitor of growth family member 5)
- INS (insulin)
- KAT6A (lysine acetyltransferase 6A)
- KAT6B (lysine acetyltransferase 6B)
- LEF1 (lymphoid enhancer binding factor 1)
- MEAF6 (MYST/Esa1 associated factor 6)
- MEST (mesoderm specific transcript)
- MPL (MPL proto-oncogene, thrombopoietin receptor)
- MYSM1 (Myb like, SWIRM and MPN domains 1)
- NACA (nascent polypeptide associated complex subunit alpha)
- PER2 (period circadian regulator 2)
- PRUNE1 (prune exopolyphosphatase 1)
- PTN (pleiotrophin)
- RAB37 (RAB37, member RAS oncogene family)
- RHEB (Ras homolog, mTORC1 binding)
- RPS19 (ribosomal protein S19)
- SLAMF8 (SLAM family member 8)
- THPO (thrombopoietin)
- WNT3 (Wnt family member 3)
- YAP1 (Yes1 associated transcriptional regulator)
- YTHDF2 (YTH N6-methyladenosine RNA binding protein F2)

Gene set: Regulation of Cell Development (GO:0060284)
